# ERBB2-ERBB4 signaling pathway

Organism: Gallus gallus
Source: Gene Ontology annotations
Aspect: biological process
Evidence codes: IEA electronic annotation

The series of molecular signals initiated by binding of a ligand to a ERBB4 receptor on the surface of a cell, followed by transmission of the signal by a heterodimeric complex of ERBB2 and ERBB4. ERBB2, which does not bind any known ligand, is activated through formation of a heterodimer with another ligand-activated ERBB family member such as ERBB4.

Genes annotated directly: involved in, IEA (5):
- ERBB4 (erb-b2 receptor tyrosine kinase 4)
- ERBB2 (erb-b2 receptor tyrosine kinase 2)
- EREG (epiregulin)
- NRG1 (neuregulin 1)
- HBEGF (heparin binding EGF like growth factor)

Identifier: GO:0038135
Synonyms: ERBB2-ERBB4 signalling pathway; HER2-HER4 signaling pathway
Parent terms: is a ERBB2 signaling pathway; is a ERBB4 signaling pathway
